# AGUGGAU

Organism: Sus scrofa
Source: miEAA, miRBase Seed family mature

microRNAs (1):
ssc-miR-9798-3p
